beta-thalassemia major
Caenorhabditis elegans, Alliance of Genome Resources disease annotations

A beta thalassemia that is characterized by severe anemia and enlarged liver and spleen before 2 years of age.

Identifier: DOID:0080771
Synonyms: beta+ thalassemia, silent allele; beta-E-thalassemia; beta-Knossos-thalassemia; beta-plus-thalassemia; Beta-Showa-Yakushiji Thalassemia; beta-thal/Hb E
Parent terms: is a autosomal recessive disease; is a beta thalassemia
Evidence codes: IEA electronic annotation

Associated genes (4):
- mec-6 (Mechanosensory abnormality protein 6): marker via orthology, IEA based on PON1 (Hsa)
- poml-2 (Arylesterase): marker via orthology, IEA based on PON1 (Hsa)
- poml-3 (SMP-30/Gluconolactonase/LRE-like region domain-containing protein): marker via orthology, IEA based on PON1 (Hsa)
- poml-4 (Arylesterase): marker via orthology, IEA based on PON1 (Hsa)
